Gene set: postreplication repair (GO:0006301)
Species: Caenorhabditis elegans
Database: WormEnrichr library Coexpression Predicted GO Biological Process 2018
Set type: genes predicted for the term from their co-expression with genes already linked to it

Genes (84):
apc-10 rfc-3 F56F11.4 lin-54 exo-1 puf-6 bath-41 mei-1 meg-4 cdk-1 ran-1 pbs-2 ccnk-1 hpr-17 sut-6 gld-3 aos-1 dvc-1 wee-1.3 npp-19 cpna-3 tsp-12 pgm-3 snpc-1.2 cyb-2.2
rpn-9 pbs-4 mex-5 zipt-7.1 eri-1 pie-1 ced-2 tbp-1 cyb-2.1 inx-22 rpt-1 rad-51 usip-1 nasp-2 meg-2 cas-2 npp-18 inx-14 cdc-25.1 cutc-1 rpt-5 cpb-3 srdf-3 htp-2 zif-1
act-2 rcor-1 C04B4.2 npp-22 nyn-2 swah-1 rpn-7 fem-2 blos-4 fem-3 pbs-7 ztf-8 air-1 mrg-1 hop-1 ari-1.4 meg-1 fsn-1 sun-1 spn-4 his-74 daf-18 tdpt-1 pash-1 pqn-51
T19H12.2 plk-1 pos-1 gpd-1 mex-6 rpt-4 nse-4 ubc-9 dscc-1
